PMC6606599-41598 2019 45777 MOESM14 ESM.xlsx-SAVA DE Genes Promoter DMRs-Unnamed 22 TBXT
Homo sapiens, Enrichr library Rummagene transcription factors

Study: PMC6606599
Set type: gene sets mined from supplementary tables of open-access papers
Resource: https://rummagene.com/

Genes (410):
SIX1, FZD5, PNPLA3, FAM13C, HIF3A, NR2F1, PMP22, TBC1D9B, APBB1IP, HSPG2, MARCHF2, MGLL, IKZF4, HOXC8, SIPA1L1, CDC14B, PDZD2, MEX3D, PRAG1, CDKN2C, RABL3, FNDC3B, LBP, NPLOC4, ALPK3,
SGMS1, RSPO3, EEF1D, EN1, ANXA7, ABCC9, NFASC, ARHGAP45, EGFLAM, CMTM6, FBLN2, LRAT, COL24A1, CDC14C, TBX15, HOXB6, ARHGAP24, PROX1, TUBB2A, LRP5, SEC31A, KANK4, KCNAB2, PCBP3, LEPR,
HEG1, STEAP1B, ELAPOR2, NFIX, GLIS3, LSP1, SHLD2, STXBP5, EMCN, MEDAG, TWIST1, ARHGEF10, SNCAIP, HOXC9, ARNT2, NR3C2, STEAP1, MAB21L1, HOXA10, SLFN13, SALL2, CDC42EP2, SOBP, GAS7, PIWIL4,
SIPA1, NIN, LEFTY2, UNC13B, MICAL1, CLMP, SQLE, C6, MYO1C, SHOX2, MCF2L, RASGRP2, SLC25A51, IRX6, SFMBT2, OLFML2B, RAPGEF1, FOXN2, EGFR, OGFRL1, TMEM200B, NPDC1, FABP5P3, CCDC170, FADS3,
PTPN18, LACTB, UGP2, RSU1, ST3GAL5, DAB2IP, LTBP1, SRGAP1, SEMA3A, ZFHX4, NDFIP1, ADAM9, PSD3, NATD1, PLPP7, PEAK1, SLFN11, MEGF9, NRN1, DHRS11, SEC23A, SLC35G1, PYGB, GATA2, ENPP2,
AHNAK2, ANXA2P2, TMEM100, IGFBP3, HADH, TMEM94, CHODL, ASPNAT, BMPER, DNAH9, SLC38A2, ATP5MC2, LPP, EIF4EBP1, GEM, ITGB1BP1, IGDCC4, RRAGC, PLA2R1, AGPAT3, DMRT2, ABHD2, TGFBR2, CLPTM1L, GATA6,
KCNB1, LAMC2, FBXW7, SLC31A2, RPSA, MASP1, MACIR, ADORA1, DIXDC1, NXN, AFF3, TMEM181, PARP4, STK17B, PDE1C, SIX2, SORBS2, CLSTN3, DENND2A, PTPRE, IFNGR2, DST, GOLGA5, CTIF, GLIPR2,
DGKZ, PDK4, SOCS1, CXCL3, SMYD2, EBF2, CCDC92, ZCCHC24, DDHD2, EOGT, SCUBE2, ESR1, LOXL2, BPHL, MATN2, PLCD3, RAB3IL1, HOXA9, IRX3, BHMT2, ANTXR1, NTNG1, SULF1, CCDC57, TRAP1,
NPAS3, MVD, MAP3K2, PLIN4, CIDEC, ITGAV, PHACTR1, CHD9, BPNT2, P2RY12, CXCL2, SEMA3G, MSI2, CLIP3, PLAT, ZBTB16, ASAP3, ASPH, ALDH1L1, GPRC5B, PLOD2, CBS, DHDDS, LIMS1, PDXK,
BCL2, ARHGEF40, HSPA12A, STON2, TBC1D16, COL4A2, ELN, PCDH7, RAB30, IGFBP2, WT1, MED13, CHD3, HOXD3, MTURN, FGFR1, TLE4, ANGPTL2, TRIB1, CRY2, SPATS2L, COL3A1, SCN9A, DNM1, MFAP5,
BAIAP2, RGCC, RYR2, HCAR3, GRK3, SERPINF1, CLDN16, ATP10A, CORO2B, HCAR2, SATB2, PHC1, IFFO2, ATOH8, PRELID2, TSKU, PMEPA1, CYGB, FARP2, P3H2, METRNL, CLIP1, FSTL3, NOTCH2, HOXD8,
RNF141, DENND11, WIPI1, CCDC91, GNG2, MAP2, ANGPTL8, PLD1, INHBB, DKK2, GYS2, NTRK2, ADAM22, FLNC, EHBP1, ABCA5, FABP5, HOXC6, PDGFRL, ITGA9, PEX2, ABL1, EFNA1, ABLIM3, ZNF423,
VKORC1L1, ESR2, SPOCK2, HPSE2, NEK6, TMEM204, NT5E, TP53BP1, PRKCH, CELF2, TRPM3, ADCY3, PRXL2C, HERPUD1, AXIN2, ANXA2R, TBX18, SERTAD2, LPAR1, TBX4, FILIP1L, SLC25A52, PITX2, PPP2R1B, FAM20C,
NR2F2, IL16, SHMT1, PSMC4, LNPEP, RASSF2, ARHGEF7, AQP1, DPP8, SEMA4D, XYLT1, GATA3, CCN5, PLAC9, CD46, BHLHE40, DLG4, CEBPG, ACO1, ARMC8, CCDC88B, CPT1A, CACUL1, SCCPDH, DMRT3,
RPSA2, OSR2, BNC1, IRX1, ITGA3, FAS, LGALS1, ANXA2, SLC7A6, USP33, ATP1B1, ME1, LRP1, ST8SIA1, COL15A1, PRCD, SORBS1, ROCK2, INSIG1, USP24, OSR1, FKBP14, RIN3, PDE4D, RAMP2,
SSC5D, ANK2, DIP2C, EBF4, CYB5R3, RGS10, KLF10, PLXNC1, LEP, LAMA5, SLC38A10, JDP2, GULP1, FRMD4B, ITPR1, PLEKHA7, DLAT, CAMSAP1, ENPP4, ANO1, TTC7B, SAMD4A, SHROOM3, ARHGAP25, CXCL1,
UHMK1, LIMS2, SEMA6C, SURF4, MYLK, PPP1R3B, ALX1, HOXA2, FGL2, BARX1
